# oligodendrocyte development (GO:0014003)

Organism: Rattus norvegicus
Source: miEAA, GO Annotations indirect mature

microRNAs (3):
- rno-miR-34a-5p
- rno-miR-206-3p
- rno-miR-132-3p
